Organism: Candida albicans SC5314
Source: Gene Ontology annotations
Aspect: biological process
Evidence codes: IBA biological aspect of ancestor; IGI genetic interaction; IMP mutant phenotype

Genes annotated directly (3):
- HSX11 (Hsx11p): acts upstream of or within, IMP PMID:20019081; IMP PMID:11443131; IMP PMID:20543849; IGI with RefSeq:AF364403 PMID:11443131 | involved in, IBA
- MTS1 (Mts1p): acts upstream of or within, IMP PMID:20019081; IMP PMID:20543849 | involved in, IBA
- SLD1 (Sld1p): acts upstream of or within, IMP PMID:20543849

GO term: glucosylceramide biosynthetic process
The chemical reactions and pathways resulting in the formation of glucosylceramides, any compound composed of a ceramide backbone covalently linked to a glucose. The glucose can be further elongated with the sequential addition of various carbohydrate units.
Identifier: GO:0006679
Synonyms: glucosylceramide anabolism; glucosylceramide biosynthesis; glucosylceramide formation; glucosylceramide synthesis
Parent terms: is a glucosylceramide metabolic process; is a glycosphingolipid biosynthetic process; is a ceramide biosynthetic process
